Kinase: TNIK (TRAF2 and NCK interacting kinase)
Species: Homo sapiens
Database: KEA3, STRING.bind library
Content: physical partners from STRING

Interacting proteins (20):
- TAB2 (TGF-beta activated kinase 1 (MAP3K7) binding protein 2)
- PDZRN3 (PDZ domain containing ring finger 3)
- MAP4K4 (mitogen-activated protein kinase kinase kinase kinase 4)
- CTNNB1 (catenin beta 1)
- PDZRN4 (PDZ domain containing ring finger 4)
- RAP2A (RAP2A, member of RAS oncogene family)
- RNF41 (ring finger protein 41)
- TRAF4 (TNF receptor associated factor 4)
- TRAF5 (TNF receptor associated factor 5)
- TRAF1 (TNF receptor associated factor 1)
- TRAF3 (TNF receptor associated factor 3)
- DISC1 (DISC1 scaffold protein)
- TRAF2 (TNF receptor associated factor 2)
- TCF7L2 (transcription factor 7 like 2)
- MYH10 (myosin heavy chain 10)
- TRAF7 (TNF receptor associated factor 7)
- RNF151 (ring finger protein 151)
- NCK1 (NCK adaptor protein 1)
- TRAF6 (TNF receptor associated factor 6)
- LNX1 (ligand of numb-protein X 1)
